# GDP-dissociation inhibitor activity

Organism: Gallus gallus
Source: Gene Ontology annotations
Aspect: molecular function
Evidence codes: IBA biological aspect of ancestor; IEA electronic annotation

Prevents the dissociation of GDP from a GTPase, thereby preventing GTP from binding.

Genes annotated directly (2):
- GPSM1 (G protein signaling modulator 1): enables, IBA
- GPSM2 (G protein signaling modulator 2): enables, IBA

Genes annotated directly: enables, IEA (7):
- ARHGDIG (Rho GDP dissociation inhibitor gamma)
- CCDC88A (coiled-coil domain containing 88A)
- CHM (CHM, Rab escort protein 1)
- GDI1 (GDP dissociation inhibitor 1)
- ITGB1BP1 (integrin subunit beta 1 binding protein 1)
- RGS14 (regulator of G-protein signaling 14)
- SESN2 (sestrin 2)

Further genes annotated to more specific terms (2):
ARHGDIA, ARHGDIB

Identifier: GO:0005092
Synonyms: GDI
Parent terms: is a GTPase regulator activity
Child terms with annotated genes: Rab GDP-dissociation inhibitor activity (1); Rho GDP-dissociation inhibitor activity (3)
